microRNA set: CPTP
Species: Homo sapiens
Database: miEAA, miRTarBase mature

microRNAs (4):
hsa-miR-32-5p, hsa-let-7b-5p, hsa-miR-92a-3p, hsa-miR-92b-3p
